DNAH2
Homo sapiens, Harmonizome dataset NURSA Protein-Protein Interactions

dynein, axonemal, heavy chain 2. Dyneins are microtubule-associated motor protein complexes composed of several heavy, light, and intermediate chains. The axonemal dyneins, found in cilia and flagella, are components of the outer and inner dynein arms attached to the peripheral microtubule doublets. DNAH2 is an axonemal inner arm dynein heavy chain (Chapelin et al., 1997 [PubMed 9256245]).[supplied by OMIM, Mar 2008] (NCBI Entrez Gene Database, 146754)

Link: http://www.ncbi.nlm.nih.gov/gene/146754
Set type: interacting protein
Association: protein-protein associations by co-occurrence of proteins in complexes recovered using IP-MS
Measurement: protein complex by immuno-precipitation followed by mass spectrometry

Genes (9):
- DLD (dihydrolipoamide dehydrogenase)
- EDC4 (enhancer of mRNA decapping 4)
- NAP1L1 (nucleosome assembly protein 1 like 1)
- SPACA7 (sperm acrosome associated 7)
- NUDCD3 (NudC domain containing 3)
- ARNT (aryl hydrocarbon receptor nuclear translocator)
- ACACA (acetyl-CoA carboxylase alpha)
- TRIM39 (tripartite motif containing 39)
- PHF21A (PHD finger protein 21A)
